Transcription factor: HNF4A (hepatocyte nuclear factor 4 alpha)
Organism: Homo sapiens
Source: TFLink, small- and large-scale evidence (part 4 of 5)

Targets, continued:
GDF5, RPS21, PHKB, ADAM12, CCL25, ACADS, TM6SF2, ADI1, COASY, C17orf100, CFAP61, DPCD, PHF10, TBC1D15, OFD1, DCANP1, MAPK7, NAA40, GRAMD4, KRABD1, CAP1, STC1, RPL27, GATB, TXNDC5,
ADGRG7, TRMT2A, MEP1B, RC3H2, SRGAP2, SKIC2, MAZ, FUNDC1, USP48, TFPI, CAPRIN1, ESPN, ZMAT2, VPS13B, ICE2, CLDN11, DEDD2, NMT1, UPRT, WFDC3, LRRC47, CALCOCO1, PLPP1, TMEM220, ACOT7,
TLE1, LAMTOR5, RASGEF1C, POLA2, HS3ST3B1, KIF26B, CNKSR1, ZNF630, NUDT22, LRP2, SMIM8, MTA1, CSE1L, AMBP, CPZ, ITPRIP, MTMR14, PABPC4, FKBP9, RPL11, SIPA1, AFF3, SH2D4B, HSBP1, IGSF21,
TMEM178A, ZHX1, GSDMD, ADGRA2, GCGR, SPEF1, SIRT2, TRAPPC5, TBCB, DIP2A, CALCA, CYP2J2, ZNF106, PCYT2, GNAZ, GINS4, TIFA, PODXL, RAB7A, PCK1, PSMC3, KRAS, PPIH, DHX57, NAT10,
CCT2, FSD2, TMEFF2, PRKD1, TSC22D4, SCAND1, ZNF717, MED27, PLXNA1, ZSCAN5B, QTGAL, DCHS2, LRRC45, SERF2, RABL3, PARP6, HSPA5, CYP4F3, PPP1R9A, GSTM3, ZNF226, ENAM, THRA, ZNF772, RBFOX2,
ZFYVE27, C8orf44, GASK1B, PPP1R13L, COPB1, CC2D1B, TNP2, MAP3K4, TBCEL, SIX2, HM13, SERPINF2, IQCN, PAOX, KGD4, ZSWIM1, CTSO, MYH9, RAB11FIP4, SNF8, MNT, TTC12, B4GALNT1, SLC34A2, JKAMP,
ALKBH5, PTPRE, FBXO41, RFX2, GPHA2, EMC8, GJB2, RUNDC3A, TMEM94, ZNF490, KMO, GPHRA, NFRKB, UBC, CAMK2G, RTF2, TGFB1, TERT, TMEM82, STARD5, TTC32, TMEM51, FASLG, KCNE2, PCID2,
RPL29, PRPH, DHX34, LENG1, PLEKHA6, GDPD5, CAND2, GLP2R, ADGRD2, NDUFB2, GRXCR1, NDUFS7, CAB39, C4BPB, LPAR2, ACER3, PCDHB2, GOPC, C14orf180, ZFP91, ELOVL6, EAPP, TSR2, LAMP2, SYT12,
PARP1, MYEF2, TM7SF3, PPP1R10, ADAMTS16, METTL17, ARAP1, ANKH, ACYP2, CEP162, ZC3H13, TOX2, TRAPPC10, ZNF397, CUL4B, FASTKD2, IMP4, DUSP3, CORO1B, VWA8, TRAF4, RPLP2, LRRC55, IFT38, ZNF589,
MTARC2, SCCPDH, GBP7, ELF3, KMT2D, RCN1, KLF10, SLX4IP, CPM, HMG20B, NCBP1, FGFR2, GRM8, CLYBL, RAPSN, RNPEP, EVA1B, RLIM, SMARCA2, KDM5C, ZNF3, RBM23, DUSP19, SNRPD3, ANTKMT,
APH1B, C17orf67, NDUFS2, ATP1B3, MDH1B, MARVELD3, RMDN2, KLHL10, RASSF6, SERPINE2, OVCA2, FBXO32, C5orf58, SSBP1, ANKFY1, MYCL, ADAMTS6, MFN1, SNX13, TLCD4-RWDD3, DNAJB9, WDR86, ZNF638, WAC, FLT1,
METTL9, MFSD8, BBIP1, EML3, FBRSL1, FDXACB1, ARMH3, KLHL35, MTIF2, AAR2, PYROXD1, OBSCN, DRC3, NDUFA3, NELFE, PLK2, PRDX1, ZNF267, MDH1, GAL, PATL2, DEXI, FAM32A, TMCC2, CDK6,
SLC67A2, GP1BB, STK11IP, TNFSF9, PLRG1, CFTR, TMEM86B, CHCT1, RFT1, USP49, SENP1, TBC1D4, PLEKHG6, FAM199X, POC1B, PAIP2, GFRA2, PRPF6, CPSF1, GNG4, GPR137B, COG8, FAM151A, DLEU7, ATP6V1G2-DDX39B,
ASXL2, NNAT, ZNF436, CSMD2, FBXW5, SMOX, MB21D2, GPRC5B, POU3F2, DDX5, LRRC59, ZNF710, OSTN, MIPEP, SFR1, PCSK5, RAB5IF, ANKRD39, RAB3A, DCAF5, EIF4G1, YRDC, LRRC25, SAMM50, ERG28,
RGS22, FERRY3, COL27A1, DXO, CCNF, ZBED4, KCTD21, UBALD2, TSPAN33, CFAP276, SURF6, CBX1, TREX1, NT5C2, ANGPT2, ARSL, SLC18A1, SDHAF1, TRDV3, XPO5, FHAD1, MYO9A, PEX13, GNA13, MSL3,
CLUL1, USP14, CRKL, CELSR1, PLCD3, KIFBP, COL9A2, ITGB1BP1, GCNT7, ADNP2, NBPF19, SH3GLB1, SH2D3C, CLSTN3, ARG1, CCDC57, PLAUR, MLXIP, WBP1L, MAGOHB, CLCNKA, P4HA2, ZZZ3, OR6J1, ABHD11,
EGLN1, MDM2, H2AZ1, CBLL1, CLSTN2, PUS10, PIMREG, MAML2, COL26A1, PDGFRB, LPIN3, GSX2, PTBP1, STOM, KLHL18, SARS1, BACH1, CACNG4, CLEC2D, MRPL55, NIPAL3, RWDD4, TSPAN10, MUS81, PLD5,
BCL9, NKIRAS1, GLYCTK, MRAP, GRTP1, POU2F3, FGF7, CD84, NUP210, SLC35E3, BICRA, NCF2, DCUN1D4, LAMA2, EXOC2, MAK, KLHDC2, GPR37L1, ZNF146, JAKMIP2, ZNF502, TP63, SORBS1, AIF1, MKI67,
GPR160, MT-CO1, C6orf89, ZBTB5, TEX50, CSNK1A1, ZNF385D, RHBDL2, PLA2G1B, RABEP2, EIF4A2, UBE2C, FGF21, PIK3C2A, LRRK1, CLEC3B, MTHFR, OSR2, USP32, KAT2B, SPRR3, AMIGO1, TCF12, CNGA1, GNAT1,
FAM186B, TPRN, REV1, TPRG1L, TAGLN3, ZBTB17, FNTB, CDH17, NDUFA13, UGT2B10, ATP7A, TSPO, CEP290, EEF1AKMT4, ZNF850, BCL2L13, BCAS4, NR2C2AP, PIK3CD, PLCD4, HELB, SEC22B, SCML1, MADCAM1, NFIC,
MYO10, GH1, MCM2, GSTA4, TCP11, FICD, CNIH4, ADAM28, MYL3, LRRC74A, PLK4, SYNE1, POU3F1, TGFBI, ERAP1, TRAPPC2, NCOA2, LOXL3, VAX2, POLR2C, HIGD2B, AKAP13, AHCTF1, CMYA5, MCM4,
VCP, CAPN8, GPAA1, CYB5R1, MYO6, HRCT1, TBX19, TMTC2, SRPX2, MACF1, ARRB2, PAWR, LIPE, SLC2A8, SLC38A4, MRPL58, POLQ, LAP3, TBC1D8, ARHGEF6, ZSWIM6, DNMBP, TAB1, CAMK1D, RND3,
FANCC, EIF3I, WNT5A, GK3, RNF26, RBM33, TMEM106A, MRPS35, HOXC6, ADAR, PARVB, DSN1, VASH2, MTO1, AGK, PYURF, E4F1, OTULIN, MCHR1, PLA2G2E, ABCF3, SERPINA3, CANX, PHKG2, CFHR5,
MAN1A1, WIPI1, CIAPIN1, DEDD, OTUD4, FDX2, RRAGB, RNF44, FOXB1, FMO4, DENND11, REEP1, FBLN2, PDPK1, APBA3, PHOSPHO1, PAXBP1, UBE2D4, CCDC27, CKB, SLC50A1, HOXC11, STK35, CCL15-CCL14, TBC1D12,
CENPH, MAMDC2, RRP9, NOP53, NECTIN3, ZNF844, SPTBN4, GLYAT, LAMB3, TMEM169, LUZP4, CCDC7, LEFTY2, NUTM1, ZFYVE28, HMBOX1, USP44, NIPSNAP2, ZNF585A, BBS2, AKAP3, RASGRP2, CWH43, RNF113A, GOLPH3,
CLDN9, TLCD5, SLC39A5, SRSF8, TMX3, WNK3, PHLPP2, COMT, DNPH1, D2HGDH, PARP4, UBXN4, BTBD2, NAALADL2, SERPINA5, MSRB1, TRIM50, APBB1, STRADA, TMTC4, TNFAIP3, ITGB6, MRPL3, CAPN10, NACC2,
GTF3C2, GNA11, FN1, TRPV3, GFRA4, CBX4, DHX16, KCNG3, TUFT1, GABRR3, SCN4B, FTO, FBLIM1, CHST3, KAT14, SLN, CIP2A, SFRP1, BOC, UNC13D, PIK3AP1, AP3D1, GNL3L, RAPGEF3, TNR,
ZNF281, ZNF141, CNNM4, DNAJC15, PTPN11, ACY3, BPI, GDF11, MTMR12, FADS6, CACYBP, CDKL5, AQP10, SLC38A11, PLA2G4F, PRDM14, TMEM139, LMNTD2, ST6GAL1, OPN3, ZNF606, IL1RN, VAMP4, SLC35A3, LHFPL5,
GLTPD2, ALOX15B, IREB2, EID1, DDX11, NUP88, FAM162A, TMEM278, ALDH1L1, NUDCD1, BABAM1, DTNBP1, TAF9, PROC, AKIRIN1, IQGAP1, TMEM37, PRF1, SDR9C7, MUC3A, EIF4G3, RNASE8, SEC11C, HPS6, DAD1,
ST3GAL5, ZMYND19, KIF2C, CLOCK, SQSTM1, TEKT5, PDGFRL, DNTT, CLHC1, BMP8B, CNBP, HDAC1, MED13, ZER1, PORCN, MRPL24, ODAD1, ENOSF1, EMP2, VNN2, KDM4D, NPY4R, FRZB, ZC3HC1, TRAPPC2L,
UBE2H, C8B, TMEM41A, NUBP2, MPO, ZMAT5, ATP5F1A, TUBA1C, SLC7A8, RPL36AL, TAF15, CFL1, BAIAP2L2, ZIC3, TRPC1, SOX11, GALNT5, PLEKHO1, NR1H3, RPEL1, TSEN34, FAM133B, SCAI, SLC6A12, TUSC1,
TRAPPC11, MAD2L2, RFLNB, DYNC1LI1, SPTSSB, FBXL12, AP3S1, NIBAN1, DDX1, IL18BP, MIDN, RNF144B, TMOD3, DNAH9, RANBP1, HPCA, GMEB1, ISL1, MDK, MED14, EVI5L, ACR, LCP1, FBXO28, PAIP2B,
SULT1C3, TRAF3IP2, CALCB, FSCB, RSBN1L, MAP1S, ERCC6, VPS50, CRHR2, MKNK1, GLMN, TEX48, GARIN2, GBX1, PARP9, LGALS9, LYRM9, TTC14, SC5D, OR4E2, GAL3ST4, KCNK9, DLGAP3, ORC6, PANO1,
INTS3, SARNP, HSP90AB1, IL6, MAL, MYRIP, DLC1, MMP24OS, IZUMO1, SPEG, CES2, CIB1, ITGA11, ZNF251, PDZK1, TMT1B, DAAM2, ESR2, PTRH2, TRAP1, N4BP2L1, BAMBI, FER1L6, LRRC43, STAMBPL1,
CCDC71, CAMK2N2, CHP1, EIF4E, INPP5E, CPEB3, TFAP2E, HGH1, ELMOD3, CLDND1, SPRING, JMY, DPY19L1, LHX1, ZNF736, FAU, WHR1, ERVW-1, CEP89, RPL3, AOAH, AHSA2P, SMIM1, ADCY9, HDAC7,
PITRM1, NPIPB2, TMEM217, ARAF, ECD, SLC66A1, M6PR, ARL15, CCBE1, PPWD1, PFDN5, KLHDC1, NKAIN1, JMJD4, VSIG10L, FIBP, SSBP4, RNF14, WDR11, RSAD2, NTN4, TOM1L1, ZNF184, DHDDS, GNA14,
EIF4EBP1, NBEAL1, LDB2, NHLRC2, TAT, SMIM22, ZNF280D, MIER3, PRSS36, H1-10, MAGI2, SPHK2, TAL2, RARA, CALML4, BTN2A1, DDR1, NBPF11, TBCC, AGMO, CHRNA5, MACROD1, SLC25A29, ZP2, GYG1,
ZIC1, WSB1, UBA3, WARS2, TRIM21, OR10J5, OTUD3, LSM10, KRR1, SLC25A43, NPHP4, IGLV8-61, B3GLCT, CCND2, IL26, CPXCR1, HDAC11, SEC14L1, OOSP4A, EDEM2, CD28, PAGR1, RBAK-RBAKDN, REXO1, SLC1A3,
HESX1, ZCCHC24, GALNT8, NHLRC3, IKBKB, TK2, RERGL, PLAAT3, DPYS, ZNF25, ARHGAP6, BRIX1, RBBP8, DISP1, MCTS1, FAM220A, MYOM2, IFT88, PLEKHF2, GMPPA, GINM1, AP4B1, CPSF7, NFX1, ATMIN,
TRIM47, HIPK2, RXRA, SMARCB1, HERPUD2, OTULINL, BEND6, OAS2, RBM8A, GIN1, EMSY, HNRNPLL, IGLV3-22, CFAP210, ALG5, PYGB, C1D, RAC1, INO80, SIM2, SLMAP, SLC10A3, MRPL48, AARS2, CCDC157,
FAM151B, KIF21A, RUNDC3B, TTC27, POLR3D, LIFR, FCRL5, KNDC1, CCDC40, CILK1, COQ8B, TMEM11, MBLAC2, UIMC1, ADAT2, CLRN3, CD99, CSF3R, LPP, NAP1L1, RGN, RBM42, ZNF324, OTOP2, NIPA2,
PTGES, ESD, PI16, ARHGAP33, SLC25A26, SPATA17, PDGFC, DUSP22, AIRIM, AJM1, LIG4, LAMB2, USF1, TM9SF2, LYPD5, AMOTL2, PACSIN3, FGF4, NFAM1, ZNF445, OVOL2, NUP54, UPF1, LIN28B, DNAJC28,
CST3, DNAJC18, TMEM115, RIPOR3, CPNE8, MRPS2, SLC25A42, EPC1, GREB1L, OASL, NID1, SEMA6D, BCL2L2, DNAJB5, NDUFB8, ANKRD30A, KHSRP, CCDC121, ARV1, C1QTNF9B, GTPBP3, ZBTB46, NR3C2, ZNF662, ZNF814,
CACNA1H, BBOF1, CHRNA4, ZNF639, SPDEF, NEK1, ANKRD13D, PREB, TXNDC15, IGSF8, B4GALT6, TNFRSF11A, ZNF556, TMEM147, KDSR, ZFP14, DAPL1, PIGN, UBE2F, TGFBR2, ECT2L, FNBP1L, SIDT2, KDM8, SURF2,
ZC3H12C, ZNF133, GPR88, STK32B, TMEM63C, STAMBP, MTIF3, FUZ, FLNC, DICER1, DPM1, TNFSF15, ZNF627, ACAP3, PGS1, RAB13, DVL3, CACHD1, GLYATL2, CCNY, CALHM6, NFKB2, SLC8A3, PRMT1, ARX,
NUDT16, PPIL6, NAGPA, MKRN3, LTB4R2, SLC4A11, TMC7, HSPB1, TMEM255B, ZNF682, AIG1, PGBD5, TMEM78, SBNO2, DAB2, DALRD3, REXO4, CD8A, FLRT2, KIN, CD81, ATG16L2, CXXC4, NSFL1C, SLC25A46,
CORO1A, INPP5F, ZNF701, ANKRD37, GRB10, BOD1L1, TCEA2, TCP11L1, CIMIP2B, KIAA1586, ITFG1, PLA2G2C, TM9SF4, ENPP2, TFCP2L1, COQ10A, XAB2, PIBF1, KCNMA1, ZBTB1, JRKL, POP1, GLO1, MAPK11, MRPL21,
RCOR3, DRC11, AAAS, RASSF1, KRTAP4-6, AP2A2, TAOK1, ZNF480, STMN3, NEUROG3, EIF4ENIF1, ALPK3, DHX33, RASSF9, PRDX4, ABI1, TRIM35, FAM228B, ZNF843, RPGR, LRRC63, GPANK1, EPOR, MECOM, PHB2,
CIDEB, ABHD4, ATR, SGIP1, ZC3H12A, LOXHD1, GGNBP2, GALNTL6, TRIM71, TCF20, PLBD1, AZI2, HSF4, VWF, MPST, G0S2, SLC6A13, MANBA, FLAD1, RBMS2, RGS12, SP140L, ENPP3, OSGIN1, UTS2R,
GATM, FAM181A, PPM1H, ALKBH1, DEFB108B, TUT1, TIMELESS, TCAF2C, APOBEC2, CCSER1, CCDC68, FLT4, ASF1A, P2RY8, LRRC73, TRIM60, COQ10B, CRACR2A, CEBPE, VRK1, C20orf202, GALNT15, MRPS15, CD86, ANKRD53,
USP10, ZNF503, SP8, PRRG4, NDEL1, NIP7, CTSA, CALM1, MRPL52, GPR15LG, SLC26A1, SYAP1, PARD6G, BORCS7, PTHLH, CCHCR1, TMUB2, BAZ1B, CENPS-CORT, CFAP107, FOXO6, MYO18A, SLC15A2, H2AZ2, AKAP7,
WT1, GOLGA8A, CCNG2, ZNF786, TAB2, HYAL2, ZNF552, NT5C1B-RDH14, SEMA5B, PUF60, RBM4B, MRPS23, CHIT1, RAD23B, POC1B-GALNT4, C1orf216, TRPV2, KLHL41, CDK4, CYP4F12, LSR, ETS1, CLEC14A, ANGPTL8, MSI1,
THSD7B, PRSS35, CASP5, BAIAP2L1, KLKB1, CATSPERT, GJC3, CYP3A43, GPR39, LOXL1, CERK, DMGDH, LSM7, ENTREP2, DHRS3, EBF3, DYRK1B, TBL1X, PLXNA2, IP6K3, ZSCAN22, VARS2, MYH7, CDKN2C, MVP,
EPC2, PTCH1, PMPCA, ANKRD18A, PURG, POLR1E, PKMYT1, CHST10, EPHX4, BCKDHA, LARGE1, IFT74, RUFY3, LRIG3, ZDHHC16, CEMP1, ZNF674, RASA2, TM4SF5, RAI14, CST7, CHMP3, MXI1, RASSF7, PLEKHH3,
RBPMS2, SAMD4B, CRAMP1, AK2, RALGAPB, ANTXR1, SNIP1, DOK4, PTPRU, HK1, ZNF771, NAA50, USH1G, ATF7-NPFF, CFAP99, UGCG, STXBP6, PNPLA1, GRIK4, ZDHHC8, GDE1, TDP2, HMG20A, CDHR5, SLC49A4,
IGLV6-57, TOP3B, SPG7, CYP2C19, TXNIP, NPM3, DBF4, TNFAIP2, WDR6, TMEM253, CADM1, EPB41, ZNF532, HCAR1, ANKRD26, GRPEL2, SETD6, CDHR4, LFNG, ZNF708, CHI3L2, SIPA1L3, SPAG9, COQ5, KCNE5,
H2BC4, GABRE, DMAP1, PTGES3, SAA2, HSBP1L1, AK9, CFAP92, WDR88, RCN3, PFKFB3, PAGE4, ST8SIA1, ITGA3, HNF1B, WDR72, RFESD, CDH10, SPATA22, PTGR3, DCTPP1, SLC22A10, THSD7A, PARD3B, KLF11,
UBE2M, SMARCAL1, ANKRD33, C1QTNF5, DKC1, HPS4, RASGRP3, RCAN1, ALG3, STAG1, OAZ2, SHROOM1, SMC3, SLAMF8, CMTM4, RDX, CA11, DDX3X, IL2RB, SLX9, HTR1D, CP, IFT70A, TMT1A, LRRC40,
ARSG, PWWP3A, KICS2, LNPEP, HAS2, TNN, NT5C3B, SMAD3, RAB43, QTRT2, IRS2, CCR8, DCPS, SLC29A3, GINS2, INKA2, PRDX2, ERVK3-1, HPSE2, PRRT1, ITGAV, BORCS7-ASMT, UBXN2B, GGPS1, CGGBP1,
PSENEN, EXOC6B, B4GALT1, COX4I2, RAP1GDS1, UBR1, KLHDC7A, TRIM37, RPAP2, MT-ND5, LIPT1, STARD9, EVPLL, RNFT2, DPH1, TNFSF14, EFNB1, SPRYD7, PCBD1, HMBS, SLC7A11, SPATA2L, PER3, JPH4, PPIP5K2,
ADGRB1, MUSTN1, GTF2H3, ITGA1, TET1, FGFBP3, H3C1, SLIT1, CNTNAP5, LRRC36, CHMP4A, FRAT1, ECM2, PECR, CAVIN1, ZFP36L1, SYNGR1, PTGES2, RTCA, MAU2, CEP70, NDUFV3, MYH7B, TMEM204, C22orf39,
TMEM123, SLC7A9, ARSD, DEAF1, IL12RB1, ERGIC1, EEF1A1, HS2ST1, PAQR6, KCTD12, TMEM33, JUNB, HIRA, VSX1, RNF114, YLPM1, GPATCH11, CYP20A1, DDX42, RBAK, RHPN1, FRRS1, RNF111, AKR1B10, RHOB,
PUM3, CARD19, WFDC5, SNRNP27, NOCT, MNX1, WSCD2, TSC22D1, EXOC3L2, SLC23A2, PDCD2, CLDN12, ATP6V0A2, TMCC1, RNF20, GAPT, WDCP, ASIC2, RNF40, ATP5MC3, POLR2L, HMGXB3, NOB1, METTL5, SRP54,
SPEN, TFAM, FAM168B, TRIM33, LSM14B, PPP1R1C, TKT, LCN12, SLC25A6, R3HDM4, WRNIP1, GCNA, PSPH, VCX, INTS9, PINX1, MIEF1, SPSB2, HTT, RAB5C, ELOVL2, HEATR6, CTPS1, GALNT1, CBX8,
GRIN2C, WDTC1, PHETA1, ACBD4, SMIM26, PLA2G4B, APBA2, USP9Y, EFTUD2, IKZF3, GFPT1, ZNF526, STRN3, EPHB3, IPMK, MICU3, HAVCR1, ITGB4, LRTM1, IDH3G, CBFA2T2, H2AC20, DLG4, THAP4, HEXB,
RAD21, SCLT1, GPX2, NELL1, MSR1, CNP, MRPS22, PPP1R8, HSD17B7, ISY1, FTCD, SKA2, MSH5, LHX3, PLCB2, NRCAM, GCNT4, SFT2D1, TRIM31, ANXA13, BATF2, PACSIN1, DEPP1, LRRC27, CYB561,
TEKT1, PLEKHA3, CHMP1B, KLC1, MRPL16, AIFM3, PDCD6, ONECUT2, SEC61B, MREG, TAOK2, SEMA3F, CASK, PDSS2, MAP7D2, MYBPH, TSPAN18, CAB39L, TAS2R19, ITPRID2, CD163L1, FBXL2, HPX, ZGPAT, TTC1,
CASP6, BCKDK, ANXA6, DIS3, GPR19, KIRREL3, KMT5B, KLF5, KCNC1, SSPN, ATP6V1E1, RNF146, CREB1, GRIA3, PRSS51, GOT1, MME, LMBRD1, BEX3, VPS37B, CASKIN2, CCNT2, PHF3, ADGRG3, ZNF225,
ARHGEF38, DBI, ADAT1, GAB1, CRY2, ZBTB32, GRXCR2, REPS2, LY6G6E, MMP7, ENTR1, H2AP, TCEA1, CYP27B1, ZNF92, IRF2, ERLIN1, ALG9, NOC4L, RNASEH2C, EHD1, ELOVL3, PTPRR, ERBB4, COPZ2,
EPB41L4A, RHOT1, LDLRAD3, KEAP1, GTF2F2, CDH8, SCN8A, GUF1, RTP1, ZNF48, PRICKLE4, ZCRB1, SNRPB, ELF4, OAZ1, ZNF709, ADRB2, SLC6A20, FZD5, TOR2A, RHOT2, HACE1, MCOLN3, MDC1, IL27RA,
PACRG, ADGRL1, PHACTR3, MLXIPL, ZNF284, SNED1, RAB6A, TMEM272, WNT3, NUGGC, NT5E, ABLIM2, NT5C1A, FTSJ3, CLPTM1, UTP14A, IPO8, COA4, MGST3, SPRYD4, MTRF1L, USP33, THAP6, ZCCHC9, GSTM1,
MSL2, RNLS, CDON, NETO1, ABCF2, RP1L1, EWSR1, UFL1, RFPL2, DDN, WASHC4, NUP153, SPIB, ZNF511-PRAP1, ACTBL2, UGGT1, CAPN2, BRAP, C6orf141, PDE5A, GRAMD1B, ATP6V1G1, KCTD3, TP53BP2, LRRTM4,
SPDYC, GPN3, ORM2, CARS2, RNPS1, ZNF655, SUMO2, STK4, CLUH, FASN, SGPL1, S1PR3, NTRK3, ASB3, VWC2L, TOMM20L, CALCRL, CEACAM18, STIL, KLHDC10, PRSS22, SCAF8, WNT3A, PJVK, OPCML,
METTL21A, FABP3, DAPK3, P2RX2, ANK3, KISS1, EGLN2, ATP23, ADAMTS3, MIER2, LEPR, ANKRD42, SLC45A3, TMCO5A, FBXO47, KANSL2, SYS1-DBNDD2, KRTAP5-4, RACGAP1, SMYD2, POLE2, SAP30BP, SLC25A18, CHFR, UNCX,
CALM3, NEUROD4, CBLB, CDC37L1, CTRB1, MOSMO, TNK1, GPC1, SAMD14, SAMD3, DNAAF10, RAP2A, CD72, MAGIX, IGSF11, PRRC2A, PRH1, CAVIN3, FBLN1, MRPS9, HSPA1L, PPM1E, RFFL, STK39, VTI1B,
PGD, SNAP47, MAPKAPK2, SH3PXD2A, CAPRIN2, ZNF821, SPMIP10, CASQ1, CYP4F2, DZIP1, BCL11A, ERG, KLF12, JOSD1, CHGA, CATSPERD, GDPGP1, FGD1, DMXL1, GARS1, WDR75, PLBD2, RTN4, NKX3-1, GOLM2,
TTC21A, ZNF181, LRRC4, TPD52, TMCO6, SLC10A7, ENPEP, ITSN1, CATIP, FOLH1, C2CD4B, MLLT3, U2SURP, NFKBIE, AEN, CAMLG, IGLV7-43, NREP, TBX15, CDK10, POLG, GATA5, LAIR2, CLDN4, YAE1,
STX1B, NRN1L, OXCT1, METAP1D, SLC26A7, ZNF326, B3GAT3, MAP3K10, SLC6A19, CCNE1, PIM3, SLC39A6, CMTM7, NUDT2, CENPW, COMMD10, KMT5C, NUBPL, RPL36A, CDKAL1, C11orf65, ABCG5, ZFX, PGLYRP2, BBLN,
PPP1R3G, EPG5, TBC1D10A, TRAM1, USP42, PCNP, ZNF44, PLCH1, CNNM3, PIP4K2C, OSBPL5, MEF2D, PRSS48, RAG1, SETX, KDELR2, AKAP5, SDHAF3, ABCA4, CBLN3, ZNF583, TP53INP2, ADAMTSL5, PSMD12, PSTK,
SKI, YTHDC1, STAB1, CYBC1, ESF1, ZSCAN2, INTS11, KNCN, CACNA1A, STX1A, PCNA, PCDH1, ARHGAP22, NUDT8, RIPK1, TJP3, ALKBH4, USP24, PTK6, ALDH6A1, TMEM126B, C1orf174, IKZF2, CNIH1, ANKRD22,
SGMS2, NXN, WTAP, ASTN2, DAO, CA5B, TRIM10, ABHD5, FAM131C, NKAIN3, CTU2, P2RX6, SPATA33, WDR90, CCDC83, PTGDR2, PSMB8, KIF5A, DUSP8, CNTRL, PELI2, ABCG2, KIF5B, FUT2, HAAO,
GPR61, FAAH, GFI1, THSD4, PPP4C, SHB, TRIM8, ROS1, CYP2C8, FANCI, EPS8L2, DOC2B, CCND3, TNFRSF21, VWA2, SAA4, SACK1D, VPS51, TSNARE1, KCNAB2, RCOR2, GRM3, COL8A2, ACSM3, PCGF6,
C2orf81, ZDHHC17, PRPF38B, TRAK1, CDC5L, ADPRM, SWSAP1, PTCD3, WASHC5, TRIQK, POFUT1, CYFIP2, HDAC10, METTL27, PDZRN3, MLANA, WAPL, ZNF765, RNF139, CNOT6L, NTNG1, SCGB3A1, ZNF540, CPD, CCDC187,
RASIP1, DPT, HSF2, SGCE, FURIN, AADAC, SCYL1, LIN7A, HERC6, ASIC3, KAT2A, EIF3D, COX18, TACC1, SLC35G2, TYW1B, NUDT17, KL, PDLIM2, LCA5, DBH, ARHGEF16, UBA6, FGD5, WDR24,
UMPS, TBL2, AKAIN1, DERL1, SALL4, TRIM22, MBD6, AARS1, COMTD1, MICOS10, EYA4, ZNF155, METTL1, RNASET2, GPC2, HSPB9, RP1, LINC03041, PRSS27, LDHA, MDN1, OPN1SW, EFCAB10, CCL15, NCOA7,
ATG101, ALPK2, MED16, NDUFB1, PRR4, RFLNA, MT1B, NT5DC3, SPRED2, TCFL5, DNAJC27, LRRC41, PRAF2, SYNPO2, HSH2D, ZNF26, PKNOX2, RNF31, NTHL1, HP1BP3, ODF2L, NOM1, HSPE1, BCL6B, GALNT11,
TAX1BP3, CNPPD1, CEP20, DCAF1, SLC23A1, SESN1, NRTN, ZPLD1, ATP5MJ, RHOD, TAF6L, NTMT1, KRABD5, LSAMP, PRPSAP1, DYNC1I2, NHERF4, RUNX3, BAK1, ZNF57, PAFAH1B2, SLC7A10, PRDM6, SMIM24, MRPL36,
WHAMM, NR4A3, TMC6, ZC4H2, RHOC, UBE4A, AGFG2, ZWILCH, MARCHF1, CFAP57, FCHO2, DNAJC12, RPS3A, ZNF512B, DHRS9, TLCD1, MT1A, THAP9, PRR34, COL6A5, DCDC2, TSPAN4, CRABP1, PTPRO, RPE,
NXPH3, FDXR, BMP2, NLRX1, INTS5, ABCA5, HES2, NAGK, TMTC1, PREX1, WFIKKN2, VCAN, PLEKHG2, NGDN, NKAP, BTD, ZNF217, EIF4EBP3, THTPA, ACSBG2, WBP4, TOP1, NUMBL, SLC4A7, ZNF444,
LRRC3, RALYL, TIPE3, PDE1C, ANGPTL1, MTRNR2L1, ZNF189, SGCD, GALNT2, PSCA, CEP72, ARFIP2, IQANK1, BLVRB, CFAP70, SHLD2, IL5RA, NELFB, MACROD2, PPP1R14D, ODR4, COL23A1, FHOD1, GIMAP7, ZNF398,
CASZ1, TRIM65, RFXAP, RGP1, ACOT11, IRX6, C14orf93, GPAT3, EEF1D, ENPP7, KCNS1, TMEM254, ZSWIM8, MAP2K6, DGKD, ANXA4, CMAS, TACC2, ARL4A, AGO4, MFAP4, FKBP1B, PPT2, MRPL2, CCDC6,
PIN4, ZNF142, MAP3K13, FBXO34, CPXM2, AQP3, ARID3B, NME1, RNF220, HLA-G, KCTD18, CDH3, CHRD, JAK3, UGT2B17, ZNF420, VDR, PSEN1, DDAH1, PSMB5, RAB19, BLTP1, LTO1, BBC3, RIPOR2,
AKR1C1, BAALC, GNAL, GPR139, NDUFS8, VWA5B2, CLDN15, SUCLA2, EXO5, RBM27, LCK, ERCC1, LY6G6D, MRPL11, DEFB115, SMIM39, PDE12, NOP2, RWDD2B, NECAB1, GNAO1, ADIG, DERPC, PUS7, EHD4,
STRA8, OSBPL1A, PRELID2, MEIOC, VSIR, MMP15, IL2RA, BCAT2, GAL3ST2, DNASE2, PTPN9, RNF17, HLTF, RPRM, PIWIL1, SHFL, BPNT1, COA5, AMDHD2, DDRGK1, RNF169, SLC22A25, BNC2, TNFSF10, LEPROT,
MRPS12, GDF15, FDPS, RAI1, PRKAB1, ETFBKMT, PSD3, TXNDC12, LIN37, CNOT11, SAT2, CHKB-CPT1B, MROH2A, LMF1, CPA4, RBM3, TBC1D31, CHID1, WIZ, IL17B, MAPK3, STX4, CA14, ARHGAP9, ZNF462,
DNAJC24, ATP6V1C1, MSRB3, DHPS, LINC03040, ZNF75A, CDC34, CTSD, TRIM17, STOX2, RIMOC1, ARHGAP12, FAM89B, SINHCAF, IRAK2, PLIN5, KLHDC3, AKR1A1, TTLL5, DIPK1A, TXLNG, GCLM, C21orf58, LRP1B, C2orf72,
ADAMTS17, SNTA1, ZNF714, STARD10, ZNF280A, SUN5, LHX4, TMEM200C, GABPA, ACBD3, RBM46, PAK6, SOWAHC, HS6ST1, PDE4A, DNAH2, FHIP1A, BUD13, IFNL4, RPS17, PPP1CC, HNF4A, MED25, TGIF2, SKA3,
PBX4, ZNF776, SCUBE2, ZNF235, VRTN, PRPF19, AKAP8, GGA2, MRPL40, FRA10AC1, SMPD2, SYNM, PSG8, PRR35, DRG1, GRIN2A, EVI5, EPS15, EIF6, ALDH18A1, C1orf105, SOHLH1, C14orf132, CPLANE1, HYKK,
FAM3C, ENDOD1, CYP2S1, IGLV3-21, NDE1, TBKBP1, GPR55, RELL1, MPV17L, CFAP54, RNF208, DIS3L2, SF3B4, ARSB, TESMIN, GAST, IL4R, HOXC5, PPP1R12B, ZNF773, CCDC17, VPS26B, ZNF77, SERPINI1, LRFN5,
CAPS, STXBP4, GOLGA5, KCTD15, DCAF10, EXO1, MTCH2, KALRN, DIS3L, LRRN3, KLHDC9, WDR19, PAICS, DCAF6, RIPOR1, S1PR5, SRCAP, CHORDC1, DMRTA1, ARAP3, EFNA4, ARSI, ZBTB38, TBX10, PIGM,
SPATA9, EEF1AKMT2, PLPP5, TCTA, LLGL2, PLA2G4E, ARSH, USP15, LRRC49, NCBP2AS2, PKD1L2, SLC2A4RG, NPM1, ADGRG1, NSMCE1, MED23, CD1D, SWT1, SLC27A3, FOLR3, CRAT, ATG13, ACTR3C, ZNF354A, DCST1,
SLC5A11, ARL5B, CLCN6, PKD2, ZNF33A, RTCB, C11orf98, TMEM200A, CRIP3, LTN1, CNN3, ADAP2, GALC, CBFA2T3, KCNJ4, RABGEF1, PRUNE1, ESRRG, SHANK3, SREK1, ZNF813, KLHL27, ARB2A, SLX4, SPTBN1,
MZT2A, CPNE1, YWHAE, STIMATE-MUSTN1, SH3RF2, HSPD1, XCL2, SRGAP1, JMJD6, CEP76, OR2V2, TYW5, F11, PARL, GK5, IKZF4, NKD1, KLHL26, NOBOX, PSD4, MYRF, GP5, FANCM, EMC4, SCTR,
CABCOCO1, PDZD9, SPCS1, MSI2, RSPRY1, DLG2, TTC13, CIMAP1B, CPEB2, DORIP1, ACTL9, GATC, POLM, CRISPLD2, SCYGR4, SERPINB11, SLC1A1, CCER1, FAAP100, CFAP46, SLC29A1, TMC8, LECT2, ANO8, HSPA14,
ANXA11, SPOCD1, KPNB1, TRIM41, ZMYND12, RPS18, RAB11A, MGA, DAW1, NEK2, ADAMTSL4, ANKMY2, DYNC2H1, LRRC37A3, TMPRSS2, PLEKHA4, CD14, TRMT10C, PPP1R16B, HSD17B14, HNRNPUL2-BSCL2, PPP2R3A, METTL2B, ARHGAP25, FAM229B,
GDI2, GATAD1, CLIC5, KIFC3, TFIP11, WDFY1, SUB1, TSPAN13, PROSER3, RTTN, TRIM14, UTP3, WDR36, GPR162, TMEM140, R3HDM2, SERP1, RPL15, MRTFB, SFTPD, EXT2, DEPTOR, UBQLN4, SLC3A1, PRDM7,
FAH, WDR87, OMG, GOLGA4, ECPAS, DLX6, CRISP1, SDF2L1, ZC3H8, STK24, MYL11, ABRACL, PROX1, RPS14, HMGCL, FCF1, TRIM2, NFATC4, MLLT10, THBD, CYP51A1, HACL1, ANO4, SLC16A3, TRIM69,
ZNF808, STARD7, GSPT2, TP53INP1, CYB5A, S100A3, DNTTIP1, ZNF33B, FAM217A, RNASEL, IGFALS, FTH1, AUTS2, ZSCAN26, ARRDC2, IRS1, CSPG5, MAN1B1, OLFML2A, RGS16, GALK2, CYSTM1, TRIM54, BBS1, DRICH1,
FIP1L1, SLC27A1, FJX1, C11orf16, SOX10, PRR11, LRR1, FMNL2, P2RY11, SLC25A44, SYDE2, ZNF688, MAP2, COX15, MYO15A, FAM193B, SF3A2, SSX2IP, UBE2Z, LGSN, PTPRZ1, HABP4, KLF7, MED7, ALAD,
PPIG, SIX5, CATSPERG, PEPD, PPP2R5A, POLD1, SEC16A, TM9SF1, ACOT1, PWWP2A, DEPDC7, KCNF1, COMMD9, SMARCE1, ADK, MRPL53, FAM8A1, G2E3, ZDHHC1, FAM114A2, MCM8, NFATC2, PAH, GALM, PPIL2,
TFB1M, SLC25A13, CCDC150, DYNLL2, EXTL1, LSM14A, LOC102724560, MOB1B, QRICH1, MCC, SPAG16, TMEM179B, DCC, PTPN6, MMP26, ZHX3, PPEF1, LRRC46, FAM53A, CALML3, KIF18B, MFRP, TBC1D10B, FIZ1, AGPAT3,
E2F4, HAX1, CLK2, PRKCD, CYP4F8, AEBP2, SAXO2, EDEM1, SAPCD1, APEX2, HNRNPH3, HIVEP2, SSNA1, IMPDH2, SLC4A5, ERCC3, EGF, ATG5, ABCA8, ZC3H15, TMEM87A, IAH1, ZFYVE1, MBOAT1, PFDN4,
NDUFB7, CACNA1C, PDCD11, TLR5, MPC1, TEX29, STXBP2, CHST12, TWF2, ZNF483, PLXNB1, SEC14L4, MYCN, SOX13, SLC25A3, RORA, ERBIN, ILDR2, MARK4, PSMB7, ATPAF2, KIF11, SNX5, GRHPR, AGO2,
KRT31, RBBP8NL, SLC9C2, DUOXA1, ATP5PD, CASP4, PLTP, IGLJ6, C3orf70, RBX1, GTF3C3, MEOX1, CCT7, OTUD1, GABRB2, NUP107, LRRC1, TCHP, DNAJB4, SLC39A11, POP5, TPT1, LCORL, GTF2IRD1, MAP4K3,
CYP4V2, KLF13, HLA-A, PCED1B, SHOX2, PECAM1, AKR7A2, SULT2A1, UBAP2L, JAG1, TICAM2, UBR7, CHPT1, HACD1, RABAC1, GPBP1L1, CLEC4F, CIROP, HEBP1, PHYHIP, ATXN10, ISX, KCNJ10, PALM, TLE5,
INTS7, EXOC8, DAND5, CMC1, RAB8A, G6PC1, POLR2F, RARS1, SCAMP4, RRAS, RRP8, HES1, CDC50B, NARF, LONP2, TMEM207, UCK1, SFI1, FGF18, RAD51AP1, MBIP, GPR18, TGM1, GAS7, HOXD1,
PSD, MOB3A, PARP3, KDM2B, NUDT9, ASB6, C22orf15, C4BPA, ZNF470, PROCR, SMC2, PRSS3, ZNF343, C1orf116, RBBP6, MYC, MICAL1, LAIR1, PHF23, BIRC6, ZNF394, SDCBP, ZC3H11D, ASMTL, MRPL12,
ID2, BATF3, GNG5, NRG1, ENPP1, ASPNAT, HSD17B10, MIF4GD, WSB2, ZC3H12D, GRID1, PGC, PDCD7, NOD2, CEP135, ATP5MC1, REEP6, RELN, PRKAA2, LRRC14, HINT2, PACS1, COMMD3, GAS2L1, FAM24B,
CEP112, MYO1F, TMEM161B, ZNF202, STAM2, SNRPA1, MED24, SRPRA, NDUFC1, LPIN2, HSP90AA1, MFSD12, POLE3, CCL16, GART, FCHSD2, ELFN1, PHGDH, ALOX15, IFITM5, NOL8, ZNF497, GRAMD2B, UPK2, MMP20
